Phenotype: Chronic gastritis
Species: Homo sapiens
Database: Human Phenotype Ontology gene annotations
Description: A chronic form of gastritis.
Identifier: HP:0005231
Parent terms: is a Gastritis

Genes with this phenotype in their diseases (5):
- ELF4 (E74 like ETS transcription factor 4): autoinflammatory syndrome, familial, X-linked, Behcet-like 2 (OMIM:301074, 2/2)
- FOCAD (focadhesin): liver disease, severe congenital (OMIM:619991, 2/14)
- IGHG2 (immunoglobulin heavy constant gamma 2 (G2m marker)): Recurrent infections associated with rare immunoglobulin isotypes deficiency (ORPHA:183675, occasional)
- IGKC (immunoglobulin kappa constant): Recurrent infections associated with rare immunoglobulin isotypes deficiency (ORPHA:183675, occasional)
- IPO8 (importin 8): VISS syndrome (OMIM:619472, 2/12)
